Organism: Mus musculus
Source: Rat Genome Database disease ontology annotations
Evidence codes: IAGP association of genotype and phenotype; ISO sequence orthology

Genes annotated directly (1):
- Ncf1 (neutrophil cytosolic factor 1): IAGP from MouseDO; ISO from CTD; ISO from OMIM; 1 more

Disease: autosomal recessive chronic granulomatous disease 1
A chronic granulomatous disease characterized by autosomal recessive inheritance that has material basis in mutation in the NCF1 gene on chromosome 7q11.23.
Identifier: DOID:0070192
Synonyms: autosomal recessive chronic granulomatous disease cytochrome b-positive type I; CDG1; CGD1; CGD, autosomal recessive cytochrome B-positive, type I; chronic granulomatous disease due to deficiency of NCF-1; chronic granulomatous disease due to NCF1 deficiency
Parent terms: is a autosomal recessive disease; is a chronic granulomatous disease
